Set: rRNA metabolic process
Species: Homo sapiens
Database: Harmonizome dataset GO Biological Process Annotations 2023
Description: The chemical reactions and pathways involving rRNA, ribosomal RNA, a structural constituent of ribosomes. (Gene Ontology, GO_0016072)
Link: http://amigo.geneontology.org/amigo/term/GO_0016072
Set type: biological process
Association: gene-biological process associations from curated gene annotations
Measurement: association by literature curation

Genes (92):
- NOL6 (nucleolar protein 6)
- MTREX (Mtr4 exosome RNA helicase)
- RPS16 (ribosomal protein S16)
- XRN2 (5'-3' exoribonuclease 2)
- EXOSC2 (exosome component 2)
- RRP7BP (ribosomal RNA processing 7 homolog B, pseudogene)
- NOB1 (NIN1 (RPN12) binding protein 1 homolog)
- RPL27 (ribosomal protein L27)
- TRIR (telomerase RNA component interacting RNase)
- RPS7 (ribosomal protein S7)
- SIRT7 (sirtuin 7)
- EXOSC9 (exosome component 9)
- SPPL2B (signal peptide peptidase like 2B)
- EBNA1BP2 (EBNA1 binding protein 2)
- MARS1 (methionyl-tRNA synthetase 1)
- PIN4 (peptidylprolyl cis/trans isomerase, NIMA-interacting 4)
- PES1 (pescadillo ribosomal biogenesis factor 1)
- ANG (angiogenin)
- DKC1 (dyskerin pseudouridine synthase 1)
- SLFN12 (schlafen family member 12)
- PIH1D1 (PIH1 domain containing 1)
- RRP7A (ribosomal RNA processing 7 homolog A)
- NOP56 (NOP56 ribonucleoprotein)
- MRM2 (mitochondrial rRNA methyltransferase 2)
- RPS19 (ribosomal protein S19)
- SPIN1 (spindlin 1)
- RPL26 (ribosomal protein L26)
- NOP14 (NOP14 nucleolar protein)
- SBDS (SBDS ribosome maturation factor)
- RPS24 (ribosomal protein S24)
- RRP36 (ribosomal RNA processing 36)
- ERN2 (endoplasmic reticulum to nucleus signaling 2)
- DDX27 (DEAD-box helicase 27)
- EMG1 (EMG1 N1-specific pseudouridine methyltransferase)
- RPL11 (ribosomal protein L11)
- SLFN14 (schlafen family member 14)
- NOP58 (NOP58 ribonucleoprotein)
- NIFK (nucleolar protein interacting with the FHA domain of MKI67)
- NVL (nuclear VCP like)
- RPS15 (ribosomal protein S15)
- DIS3L (DIS3 like exosome 3'-5' exoribonuclease)
- NOL8 (nucleolar protein 8)
- RRP9 (ribosomal RNA processing 9, U3 small nucleolar RNA binding protein)
- RPS25 (ribosomal protein S25)
- DDX49 (DEAD-box helicase 49)
- ZFP36L1 (ZFP36 like 1 zinc finger CCCH-type)
- EXOSC3 (exosome component 3)
- NOP53 (NOP53 ribosome biogenesis factor)
- EXOSC10 (exosome component 10)
- POLR1G (RNA polymerase I subunit G)
- DEDD2 (death effector domain containing 2)
- RPS17 (ribosomal protein S17)
- RPS6 (ribosomal protein S6)
- WDR55 (WD repeat domain 55)
- GTF3C1 (general transcription factor IIIC subunit 1)
- DDX54 (DEAD-box helicase 54)
- NOC4L (nucleolar complex associated 4 homolog)
- IGF2BP3 (insulin like growth factor 2 mRNA binding protein 3)
- EXOSC5 (exosome component 5)
- RPL35A (ribosomal protein L35a)
- EXOSC7 (exosome component 7)
- SLFN13 (schlafen family member 13)
- DCAF13 (DDB1 and CUL4 associated factor 13)
- RRP12 (ribosomal RNA processing 12 homolog)
- UTP20 (UTP20 small subunit processome component)
- LYAR (Ly1 antibody reactive)
- DDX10 (DEAD-box helicase 10)
- EXOSC4 (exosome component 4)
- MRTO4 (MRT4 homolog, ribosome maturation factor)
- PIH1D2 (PIH1 domain containing 2)
- FBL (fibrillarin rRNA 2'-O-methyltransferase)
- DIS3 (DIS3 exosome endoribonuclease and 3'-5' exoribonuclease)
- RPS27 (ribosomal protein S27)
- RPL5 (ribosomal protein L5)
- RPL14 (ribosomal protein L14)
- NOLC1 (nucleolar and coiled-body phosphoprotein 1)
- RPL7 (ribosomal protein L7)
- EXOSC6 (exosome component 6)
- WDR18 (WD repeat domain 18)
- POP4 (POP4 ribonuclease P/MRP subunit)
- DDX47 (DEAD-box helicase 47)
- BYSL (bystin like)
- XRN1 (5'-3' exoribonuclease 1)
- WDR74 (WD repeat domain 74)
- PELP1 (proline, glutamate and leucine rich protein 1)
- ESF1 (ESF1 nucleolar pre-rRNA processing protein)
- CAVIN1 (caveolae associated protein 1)
- GTF3A (general transcription factor IIIA)
- RPS28 (ribosomal protein S28)
- UTP15 (UTP15 small subunit processome component)
- WDR36 (WD repeat domain 36)
- MAPT (microtubule associated protein tau)
